# West Nile virus SA93/01 non-structural protein 5

Organism: Homo sapiens
Source: Enrichr library Virus-Host PPI P-HIPSTer 2020
Set type: human proteins that interact, or are predicted to interact, with a virus or viral protein
Resource: http://phipster.org/

Genes (12):
GRB2, SPTAN1, SFN, YWHAG, YWHAQ, CTNNB1, YWHAZ, COQ7, YWHAH, YWHAB, YWHAE, BRCA1
